Pathway: folate mediated one-carbon metabolic pathway
Species: Homo sapiens
Database: Rat Genome Database Pathway Ontology annotations
Description: Folate mediated one-carbon metabolism represents the one-carbon transfer reactions important for de novo purine and thymidylate biosynthesis and for the remethylation of methionine in the methionine cycle and homocysteine metabolism. The methionine cycle also produces the major methyl donor for proteins, nucleic acids, lipids and other small molecules. The folate mediated one-carbon transfer and the folate cycle pathways are part of folate metabolism.
Identifier: PW:0000189
Parent terms: part of folate metabolic pathway
Child terms with annotated genes: altered folate mediated one-carbon metabolic pathway (3)
Evidence codes: IDA direct assay; IEA electronic annotation; ISO sequence orthology; ISS sequence or structural similarity; TAS traceable author statement

Genes annotated directly (14):
- MTR (5-methyltetrahydrofolate-homocysteine methyltransferase): TAS PMID:20814827; IEA from KEGG; ISS PMID:15845641
- SHMT2 (serine hydroxymethyltransferase 2): TAS PMID:15671219; TAS PMID:22332074; IEA from KEGG; 1 more
- SHMT1 (serine hydroxymethyltransferase 1): TAS PMID:15671219; TAS PMID:22332074; IEA from KEGG; 1 more
- MTHFR (methylenetetrahydrofolate reductase): TAS PMID:11933257; TAS PMID:22332074; IEA from KEGG
- ATIC (5-aminoimidazole-4-carboxamide ribonucleotide formyltransferase/IMP cyclohydrolase): TAS PMID:22332074; IEA from KEGG; ISO PMID:9332377
- MTRR (5-methyltetrahydrofolate-homocysteine methyltransferase reductase): TAS PMID:20814827
- MTHFD1 (methylenetetrahydrofolate dehydrogenase, cyclohydrolase and formyltetrahydrofolate synthetase 1): TAS PMID:22332074; IEA from KEGG
- GNMT (glycine N-methyltransferase): ISO PMID:8278367
- DHFR (dihydrofolate reductase): TAS PMID:22332074; IEA from KEGG; ISS PMID:11502523
- FOLH1 (folate hydrolase 1): ISS PMID:9501243
- DMGDH (dimethylglycine dehydrogenase): ISS PMID:15358367
- TYMS (thymidylate synthetase): TAS PMID:22332074; IEA from KEGG; ISS PMID:9894005
- GART (phosphoribosylglycinamide formyltransferase, phosphoribosylglycinamide synthetase, phosphoribosylaminoimidazole synthetase): IDA PMID:12450384; TAS PMID:22332074; IEA from KEGG
- MTHFD2 (methylenetetrahydrofolate dehydrogenase (NADP+ dependent) 2, methenyltetrahydrofolate cyclohydrolase): TAS PMID:9454603; IEA from KEGG

Genes annotated directly: IEA from KEGG (8):
- ALDH1L1 (aldehyde dehydrogenase 1 family member L1)
- ALDH1L2 (aldehyde dehydrogenase 1 family member L2)
- AMT (aminomethyltransferase)
- FTCD (formimidoyltransferase cyclodeaminase)
- MTFMT (mitochondrial methionyl-tRNA formyltransferase)
- MTHFD1L (methylenetetrahydrofolate dehydrogenase (NADP+ dependent) 1 like)
- MTHFD2L (methylenetetrahydrofolate dehydrogenase (NADP+ dependent) 2 like)
- MTHFS (methenyltetrahydrofolate synthetase)
